Organism: Homo sapiens
Source: Harmonizome dataset PFOCR Pathway Figure Associations 2024
Set type: pathway
Association: protein-pathway associations extracted from figures in published literature
Measurement: association by literature curation

Genes (10):
- RAD51B (RAD51 paralog B)
- MSH2 (mutS homolog 2)
- BRCA2 (BRCA2 DNA repair associated)
- ATM (ATM serine/threonine kinase)
- COMP (cartilage oligomeric matrix protein)
- BLM (BLM RecQ like helicase)
- PC (pyruvate carboxylase)
- MSH3 (mutS homolog 3)
- PALB2 (partner and localizer of BRCA2)
- MEI1 (meiotic double-stranded break formation protein 1)

Gene set: PMC11050262__F8
Gene expression changes in GO terms: (A) base excision repair, (B) mismatch repair, and (C) homologous recombination pathways in response to high–THC extract #18 compared to DMSO control in the HT–29 CRC cell line (Pathway Figure Optical Character Recognition, )
Study: PMC11050262
Link: https://pfocr.wikipathways.org/figures/PMC11050262__F8.html
